Organism: Mus musculus
Source: miEAA, GO Annotations indirect mature

microRNAs (1):
- mmu-miR-9-5p

microRNA set: positive regulation of free ubiquitin chain polymerization (GO:1904544)
